regulation of mitotic cytokinetic process
Caenorhabditis elegans, Gene Ontology annotations

Any process that modulates the frequency, rate or extent of mitotic cytokinetic process.

Identifier: GO:1903436
Parent terms: is a regulation of cytokinetic process; is a regulation of mitotic cytokinesis
Regulates: regulates mitotic cytokinetic process
Child terms with annotated genes: positive regulation of mitotic cytokinetic process (2)
Aspect: biological process
Evidence codes: IGI genetic interaction

Genes annotated directly (6):
- atx-2 (Ataxin-2 homolog;Sm domain-containing protein): involved in, IGI with szy-20 PMID:27689799; IGI with tbg-1 PMID:27689799; IGI with zyg-1 PMID:27689799; IGI with klp-7 PMID:27689799
- klp-7 (Kinesin-like protein): involved in, IGI with UniProtKB:G5ED29 PMID:27689799
- tbg-1 (Tubulin gamma chain): involved in, IGI with UniProtKB:G5ED29 PMID:27689799
- zyg-1 (putative serine/threonine-protein kinase zyg-1): involved in, IGI with UniProtKB:G5ED29 PMID:27689799
- szy-20 (SUZ domain-containing protein;Suppressor of zyg-1 protein 20): involved in, IGI with UniProtKB:G5ED29 PMID:27689799; IGI with pab-1 PMID:27689799
- pab-1 (Polyadenylate-binding protein): involved in, IGI with szy-20 PMID:27689799
